brain neoplasms; glioma
Homo sapiens, Harmonizome dataset GAD Gene-Disease Associations

disease cluster belonging to disease group cancer (Genetic Association Database)

Set type: disease
Association: gene-disease associations curated from genetic association studies
Measurement: genetic association by data aggregation from genome-wide association and other genetic association studies

Genes (66):
- APEX1 (apurinic/apyrimidinic endodeoxyribonuclease 1)
- ATM (ATM serine/threonine kinase)
- BRCA1 (BRCA1 DNA repair associated)
- BRCA2 (BRCA2 DNA repair associated)
- BTBD2 (BTB domain containing 2)
- CCDC26 (CCDC26 long non-coding RNA)
- CDKN2A (cyclin dependent kinase inhibitor 2A)
- CDKN2B (cyclin dependent kinase inhibitor 2B)
- CHAF1A (chromatin assembly factor 1 subunit A)
- DCLRE1C (DNA cross-link repair 1C)
- EGF (epidermal growth factor)
- EGFR (epidermal growth factor receptor)
- EME1 (essential meiotic structure-specific endonuclease 1)
- ERBB2 (erb-b2 receptor tyrosine kinase 2)
- ERBB3 (erb-b2 receptor tyrosine kinase 3)
- ERBB4 (erb-b2 receptor tyrosine kinase 4)
- ERCC1 (ERCC excision repair 1, endonuclease non-catalytic subunit)
- GEN1 (GEN1 structure-specific endonuclease)
- GSTM1 (glutathione S-transferase mu 1)
- GSTP1 (glutathione S-transferase pi 1)
- GSTT1 (glutathione S-transferase theta 1)
- HLA-A (major histocompatibility complex, class I, A)
- HLA-B (major histocompatibility complex, class I, B)
- HLA-C (major histocompatibility complex, class I, C)
- HLA-DQB1 (major histocompatibility complex, class II, DQ beta 1)
- HLA-DRB1 (major histocompatibility complex, class II, DR beta 1)
- HLA-DRB3 (major histocompatibility complex, class II, DR beta 3)
- HMGA2 (high mobility group AT-hook 2)
- IDH1 (isocitrate dehydrogenase (NADP(+)) 1)
- IDH2 (isocitrate dehydrogenase (NADP(+)) 2)
- IL12B (interleukin 12B)
- IL27 (interleukin 27)
- IL4 (interleukin 4)
- IL6 (interleukin 6)
- KDR (kinase insert domain receptor)
- LIG1 (DNA ligase 1)
- LIG4 (DNA ligase 4)
- LRIG2 (leucine rich repeats and immunoglobulin like domains 2)
- LRIG3 (leucine rich repeats and immunoglobulin like domains 3)
- MGMT (O-6-methylguanine-DNA methyltransferase)
- MRE11 (MRE11 double strand break repair nuclease)
- MUS81 (MUS81 structure-specific endonuclease subunit)
- NAT2 (N-acetyltransferase 2)
- NBN (nibrin)
- NQO1 (NAD(P)H quinone dehydrogenase 1)
- PARP1 (poly(ADP-ribose) polymerase 1)
- PHLDB1 (pleckstrin homology like domain family B member 1)
- POMT1 (protein O-mannosyltransferase 1)
- PRKDC (protein kinase, DNA-activated, catalytic subunit)
- PTEN (phosphatase and tensin homolog)
- RAD50 (RAD50 double strand break repair protein)
- RAD51 (RAD51 recombinase)
- RAD51B (RAD51 paralog B)
- RAD52 (RAD52 DNA repair protein)
- RAD54B (RAD54 homolog B)
- RAD54L (RAD54 like)
- RTEL1 (regulator of telomere elongation helicase 1)
- SEM1 (SEM1 26S proteasome subunit)
- TERT (telomerase reverse transcriptase)
- TP53 (tumor protein p53)
- XRCC1 (X-ray repair cross complementing 1)
- XRCC2 (X-ray repair cross complementing 2)
- XRCC3 (X-ray repair cross complementing 3)
- XRCC4 (X-ray repair cross complementing 4)
- XRCC5 (X-ray repair cross complementing 5)
- XRCC6 (X-ray repair cross complementing 6)
